Contact site
Homo sapiens, Enrichr library Jensen COMPARTMENTS

Set type: proteins located in a subcellular compartment
Resource: http://compartments.jensenlab.org/

Genes (183):
ACKR1, ACO1, AKAP5, APBB1IP, APOO, APOOL, ARF4, ASPRV1, BABAM2, BCL2L1, BRF1, BRSK2, BTF3, CADM4, CD151, CD2, CD209, CD244, CD247, CD4, CD58, CD5L, CD63, CD8A, CDC42,
CGN, CHCHD3, CHCHD6, CHI3L2, CIDEA, CIDEC, CLCF1, CLDN1, CLNK, COTL1, CPD, CPLX2, CPN1, CRLF1, CTLA4, CXCL12, CYCS, CYP11A1, DBI, DBNL, DNAJC11, DOCK2, DST, EME1, EME2,
ERI1, EZR, F9, FGFRL1, FNDC3A, FSD1, FSHR, FUNDC1, FYN, GBP1, GPAM, GSN, GTF2B, GTF3A, GZMB, GZMH, GZMK, H2AC18, H2AC20, H2BC21, HCST, HNRNPA2B1, HOPX, IARS2, ICAM1,
ICAM4, ICE2, IFNAR2, IL2, IL6R, IMMT, ITIH4, ITK, JAK1, KIR2DL1, KIR2DL3, KLRC2, LAT, LCK, LCP2, LILRA6, LILRB1, LY6E, LZTFL1, MAP2K5, MAP3K2, MAP4K1, MAP4K2, MBP, MGAT4C,
MICOS13, MRC1, MSN, MTX1, MTX2, MTX3, MVK, MYO9A, MYO9B, NCK1, NCR2, NECTIN1, NLGN1, NLRP2, NME4, NUP88, NXN, OSBP, PACSIN1, PAXIP1, PCBP1, PCBP2, PCYT1A, PDF, PDP1,
PITPNM1, PLS3, PLVAP, PMPCA, PPIF, PROM1, PROS1, PTH2R, PTPRC, PTS, PUS1, PVR, RAB35, RALGAPB, RAP1GAP, RAPH1, RDX, RHO, RHOG, RNU4ATAC, RPL18, RPL31, RPL35, RPL4, RPS15,
SAMM50, SCIN, SF3B6, SLC25A20, SLC25A3, SLC26A5, SNAI2, SNU13, SNX27, SPN, SRC, SSTR3, STX17, TBC1D10C, TCF3, TIMM50, TJP1, TMSB4X, TRMT1, TXK, ULK1, UQCRH, UTS2, VAPB, VAV1,
VDAC1, VMP1, VPS39, VPS51, VPS52, WAS, WDTC1, ZAP70
